GlyGen Glycosylated Proteins
Organism: Homo sapiens
Source: Harmonizome
Proteins glycosylated by saccharide ligands from glycosylation site citations

CD59 (G00176HZ)
UMOD (G69170UT)
CR1, PIGR (G54285KU)
IGHM (G55811AY)
EPO, ITIH4 (G78166NF)
ACE2 (G99342HD)
EPO (G10148VG)
CDH5 (G75847DX)
BACE1 (G15065YV)
CD59 (G14882EB)
IGHA1 (G25538MM)
VWF (G33262YZ)
EPO (G27290LL)
UMOD (G03622KA)
PTGDS (G80759CD)
KLK3 (G84362VL)
PTPRC (G92289SP)
LTBP1 (G11329LI)
MUC2 (G73423PD)
PTPRC (G20697MN)
UMOD (G29972TM)
CD2, CD59, EPO, VWF (G77149EE)
F8, HEXB, IGHM, TFRC (G43947VZ)
APOD, CD59, PTGDS, UMOD (G68833MP)
PIGR (G06830JN)
KLK3 (G46759WS)
CEL (G95553CU)
AHSG, CD59, KNG1, PTGDS, UMOD (G15488CF)
IGHG1, SEMG2 (G52162PS)
PSAP (G98140IX)
